Organism: Xenopus tropicalis
Source: Alliance of Genome Resources disease annotations
Evidence codes: IEA electronic annotation

Associated genes (1):
- stag3 (STAG3 cohesin complex component): implicated via orthology, IEA based on STAG3 (Hsa)

Disease: primary ovarian insufficiency 8
A primary ovarian insufficiency that has material basis in homozygous mutation in the STAG3 gene on chromosome 7q22.
Identifier: DOID:0080865
Synonyms: POF8; premature ovarian failure 8; primary ovarian failure 8
Parent terms: is a autosomal recessive disease; is a primary ovarian insufficiency
